Set: detection of chemical stimulus involved in sensory perception (GO:0050907)
Species: Drosophila melanogaster
Database: FlyEnrichr library GO Biological Process 2018
Set type: genes annotated to a Gene Ontology biological process

Genes (97):
acj6, Amt, ATP8B, Gr22b, Gr22d, Gr2a, Gr58b, Gr59e, Gr59f, Gr5a, Gr63a, Gr64a, Gr64d, Gr64f, Gr66a, Gr68a, Gr89a, Gr8a, Gr9a, Ir21a, Ir25a, Ir31a, Ir40a, Ir64a, Ir75a,
Ir75b, Ir75c, Ir75d, Ir76a, Ir76b, Ir84a, Ir8a, Ir92a, Ir93a, Or10a, Or13a, Or19a, Or19b, Or1a, Or22a, Or22b, Or22c, Or23a, Or24a, Or2a, Or30a, Or33a, Or33b, Or33c, Or35a,
Or42a, Or42b, Or43a, Or43b, Or45a, Or45b, Or46a, Or47a, Or47b, Or49a, Or49b, Or56a, Or59a, Or59b, Or59c, Or63a, Or65a, Or65b, Or65c, Or67a, Or67b, Or67c, Or67d, Or69a, Or71a,
Or74a, Or7a, Or82a, Or83a, Or83c, Or85a, Or85b, Or85c, Or85d, Or85e, Or85f, Or88a, Or92a, Or94a, Or94b, Or98a, Or98b, Or9a, Orco, Snmp1, TkR99D, TrpA1
